IRF5 (interferon regulatory factor 5)
Homo sapiens, TFLink, small- and large-scale evidence

Targets (728):
ABHD18, ABI1, ABRAXAS2, ACAD11, ACADSB, ACCS, ACO2, ACTR10, ADGRG1, ADK, ADNP, AGA, AGBL3, AGPAT3, AHCTF1, AHSA1, AIMP1, AIRIM, AJUBA, AK6, AKAP1, AKAP11, AKAP3, ALAS2, ALG2,
ALKBH5, ALYREF, AMD1, ANAPC11, ANAPC5, ANAPC7, ANKFY1, ANKRD13C, ANKRD13C-DT, ANP32E, AOX1, AP2B1, AP3M1, APBB3, APCDD1L, APEX1, APIP, ARF3, ARFGEF2, ARHGAP11A, ARHGAP11B, ARHGAP18, ARHGAP31, ARL5B, ARSA,
ASAP1, ASB1, ASH2L, ASNS, ASXL1, ATF2, ATF7, ATF7-NPFF, ATG2A, ATP5F1C, ATP5MG, ATP5PB, ATP6AP1L, ATP6V0A1, ATP6V1C2, ATPSCKMT, ATR, AURKAIP1, AXDND1, BABAM2, BAG6, BANK1, BANP, BCAS3, BCKDHA,
BIRC8, BKGD, BLCAP, BRME1, BTBD10, BUD31, BZW1, C19orf38, C19orf48P, C1orf74, C20orf203, C3orf86P, C6orf120, C6orf52, C6orf89, CACTIN, CALY, CAND1, CANX, CAPRIN1, CAT, CCDC77, CCDC97, CCNC, CCT4,
CCT5, CD33, CDC20, CDC50A, CDC5L, CDC73, CDCA8, CDK12, CDKL3, CENPT, CEP44, CEP76, CEP83, CFAP70, CHAF1A, CHD8, CHURC1, CHURC1-FNTB, CIAPIN1, CIP2A, CIRBP, CIT, CKAP2, CLHC1, CMTR1,
CNPY2, COASY, COG4, COMMD1, COPB2, COQ9, COX11, COX7A2L, COX7B, COXFA4, CPLX1, CREBZF, CRK, CS, CUL3, CYB5D1, DARS1, DBR1, DCAF1, DCAF16, DCAF6, DCTN1, DCTN2, DDHD1, DDHD2,
DDX31, DDX39B, DENND4C, DENR, DHFR2, DHRS7, DHX37, DMXL1, DNAAF10, DNAAF19, DNAJB4, DNHD1, DNTTIP2, DOHH, DPF1, DPH6, DRC4, DRC9, DSE, DYNC2I2, DZANK1, DZIP3, EDDM13, EDRF1, EFHC1,
EFNB1, EFTUD2, EGLN2, EIF2S3, EIF3F, EIF4A2, EIF4A3, EIF4ENIF1, EIF5, ELL3, EMC1, EPB41L3, EPHB1, ERCC6L2, ERGIC2, ERH, ERICH6, ERLEC1, ERRFI1, ESRP2, ETF1, ETFA, EXOC8, EXOSC5, FAM184A,
FAM187A, FAM228B, FAM53C, FAM76A, FARS2, FARSB, FASTKD2, FBXL5, FBXO8, FCHSD1, FGFR1OP2, FILIP1, FNDC11, FNTA, FOXJ3, FOXS1, FRA10AC1, FSIP1, FTO, FUBP1, GADD45GIP1, GAN, GATAD2B, GDPD5, GGA3,
GIPC2, GLB1, GMPPA, GOLGA5, GOLM2, GORAB, GOSR2, GPATCH3, GPBP1, GRK4, GRPEL1, GRWD1, GSDMB, GSK3B, GSTCD, GTPBP8, HADHA, HADHB, HASPIN, HCCS, HDGFL2, HECTD3, HELQ, HERC1, HEXIM1,
HMBOX1, HNRNPH3, HOMER1, HOMER2, HS2ST1, HSBP1, HSPA1A, HSPA1B, HSPA4, HSPA8, HSPA9, HSPH1, HUWE1, HYLS1, ICE1, IDE, IDH3G, IFI27L2, IFNA1, IFRD1, IFT74, IKZF5, IL17F, IL5, IMP3,
INKA2, INTS12, INTS13, INTS8, INTS9, IPO13, IRAG2, IREB2, IRGQ, ISLR2, IST1, ITGA4, ITGAE, ITM2A, JOSD2, KCNJ14, KIAA1191, KIAA1586, KIF20A, KIF2C, KIN, KLC4, KLHL23, KPNA2, LDLRAD4,
LGI1, LGMN, LIN7C, LIPT1, LMAN2, LMNTD2, LPIN2, LPXN, LRR1, LRRC28, LRRC32, LRRC40, LRRC41, LRSAM1, LSM8, LTV1, LUC7L2, LYRM4, LYRM7, MAD1L1, MAK16, MALT1, MAP2K2, MAP3K7, MAPK14,
MAPKAPK5, MARCHF7, MATR3, MAU2, MBTPS1, MCM5, MCRIP2, MDFIC, MDH1B, MDH2, MED1, MED11, MED21, MED22, MED29, MEPCE, METTL16, METTL26, MFSD8, MGME1, MGRN1, MIA2, MICOS10, MICOS10-NBL1, MMS22L,
MPC2, MRPL11, MRPL57, MRPL9, MRPS14, MRPS18C, MRPS5, MRPS7, MRTO4, MT-CO1, MTAP, MTG1, MTMR8, MTNAP1, MX1, MYCBP2, MYEF2, MYO9A, NAA35, NAA38, NANOS3, NANP, NCAPG, NCAPG2, NCLN,
NCOA2, NCOA3, NCOA4, NDC1, NDFIP2, NDUFA10, NDUFA11, NDUFA7, NELFA, NFYC, NHLRC3, NKRF, NME6, NOL11, NOL9, NOP14, NOP16, NPC1, NR3C1, NRSN2, NSMF, NSUN2, NSUN3, NSUN6, NUDT2,
NUP205, NUP85, NVL, NWD2, OAZ3, OFD1, OR5F1, ORMDL1, OSGEP, OTUD4, PAF1, PAK1IP1, PARP1, PATL2, PAXBP1, PCBD2, PCBP1, PDAP1, PDE4A, PDHX, PDIK1L, PDLIM7, PECR, PES1, PFKFB2,
PFN4, PGM3, PHF12, PHF5A, PI4KB, PIGN, PIK3CA, PIN4, PIPOX, PKM, PLA2G4F, PLAC8, PLEKHA2, PLK5, PMS1, PNO1, POLDIP3, POLE, POLR1C, POLR2E, POLR3F, POP7, PPCDC, PPFIA3, PPFIBP2,
PPP4R3B, PRDM10, PRDX1, PRH1, PROS1, PROSER1, PRR4, PRRC2B, PRSS36, PSMD1, PSMD12, PSMD5, PSMG2, PTGES2, PTGES3, PTPN4, PTRH2, PUF60, PURA, PXMP2, PYGB, QRICH1, RAB33B, RAB4B, RABGGTB,
RABL2A, RABL2B, RAD17, RAD50, RAD52, RAD9A, RALBP1, RAMAC, RASA1, RASSF7, RBBP5, RBKS, RBM15, RBM26, RBM39, RBM6, RBPJ, RC3H2, RCC1, RDH10, RELCH, REXO1, REXO4, RFC3, RFC5,
RGS14, RMI2, RNF167, RNF25, RNPC3, RPAP3, RPGRIP1, RPGRIP1L, RPL10A, RPL12, RPL17, RPL17-C18orf32, RPL21, RPL23A, RPL26, RPL27A, RPL35A, RPL4, RPL7, RPL7A, RPN1, RPS10, RPS10-NUDT3, RPS11, RPS12,
RPS15A, RPS19, RPS23, RPS24, RPS27A, RPS28, RPS29, RPS6, RPS7, RPS9, RRAGA, RSRC2, RWDD1, RWDD2A, RXRB, RXYLT1, SART3, SAXO1, SC5D, SCAMP5, SEC11C, SEC14L1, SEC61B, SEC62, SEC63,
SEH1L, SELENOF, SELENOH, SELL, SEPTIN7, SF3B3, SHPRH, SHQ1, SIL1, SIPA1L1, SKA3, SKP1, SLBP, SLC12A2, SLC15A4, SLC25A11, SLC35A4, SLC35B1, SLC35E3, SLC39A13, SLC39A7, SLC39A9, SLC3A2, SLFN13, SLMAP,
SLU7, SMAP2, SMARCA5, SMARCAL1, SMC2, SMG5, SMG7, SMNDC1, SNAPC3, SNX1, SNX5, SPAG16, SPAG8, SPAG9, SPATA4, SPATC1L, SPDL1, SPRTN, SRCAP, SRD5A1, SRMS, SRP19, SRRM5, SRRT, SRSF10,
SRSF11, SRSF7, SS18, SSB, SSR1, SSR4, SSX2IP, ST13, STAM, STAM2, STAT5A, STK33, STK36, STRIP1, STT3B, STXBP4, STYXL1, SUCLG1, SUDS3, SUGP1, SUPT5H, SUPV3L1, SYTL2, TAB3, TAF1D,
TAF9, TAOK1, TAS1R1, TAS2R14, TBC1D17, TBCK, TBL1X, TGFB1, THAP1, THAP2, TICAM1, TIPIN, TM9SF1, TMCO1, TMED1, TMEM169, TMEM18, TMEM183A, TMEM209, TMEM237, TMEM245, TMEM248, TMEM79, TMEM91, TMPPE,
TNF, TOX2, TRAPPC2, TRAPPC2B, TSC22D2, TSGA10, TSN, TSNAX, TSNAX-DISC1, TSPAN3, TSPYL1, TTC23, TTC8, TTYH3, TUBGCP5, UBE2D3, UFM1, UHRF2, UIMC1, UPF2, UPF3A, UPF3B, UROD, USP54, VARS1,
VAX1, VCF1, VDAC2, VDAC3, VIPAS39, VMP1, VOPP1, VPS37C, VPS50, VPS51, VTI1B, WDR27, WDR41, WDR6, WDR70, WDR73, WDR77, WNT10A, WNT3A, XPC, XPNPEP3, YIPF3, YOD1, YY1, ZBED11,
ZCWPW1, ZFC3H1, ZFP91, ZFP91-CNTF, ZKSCAN2, ZNF136, ZNF219, ZNF233, ZNF286A, ZNF317, ZNF335, ZNF346, ZNF383, ZNF397, ZNF414, ZNF566, ZNF576, ZNF582, ZNF585B, ZNF646, ZNF668, ZNF687, ZNF692, ZNF821, ZNF850,
ZRANB2, ZWILCH, ZZZ3
